Organism: Homo sapiens
Source: Harmonizome dataset GO Biological Process Annotations
Set type: biological process
Association: gene-biological process associations from curated gene annotations
Measurement: association by literature curation

Genes (21):
- TP73 (tumor protein p73)
- ING2 (inhibitor of growth family member 2)
- MUC1 (mucin 1, cell surface associated)
- ZNF385A (zinc finger protein 385A)
- MSX1 (msh homeobox 1)
- RRM2B (ribonucleotide reductase regulatory TP53 inducible subunit M2B)
- UBB (ubiquitin B)
- CD44 (CD44 molecule (IN blood group))
- BDKRB2 (bradykinin receptor B2)
- TRIAP1 (TP53 regulated inhibitor of apoptosis 1)
- CD74 (CD74 molecule)
- RRN3 (RNA polymerase I transcription factor RRN3)
- SIRT1 (sirtuin 1)
- BCL2L12 (BCL2 like 12)
- TP53 (tumor protein p53)
- TAF9B (TATA-box binding protein associated factor 9b)
- ELL3 (elongation factor for RNA polymerase II 3)
- MIF (macrophage migration inhibitory factor)
- STEAP3 (STEAP3 metalloreductase)
- TAF9 (TATA-box binding protein associated factor 9)
- KDM1A (lysine demethylase 1A)

Set: regulation of intrinsic apoptotic signaling pathway by p53 class mediator
Any process that modulates the frequency, rate or extent of intrinsic apoptotic signaling pathway by p53 class mediator. (Gene Ontology, GO_1902253)
Link: http://amigo.geneontology.org/amigo/term/GO:1902253
